Organism: Homo sapiens
Source: Enrichr library Elsevier Pathway Collection
Set type: genes taking part in a curated pathway
Resource: http://www.transgene.ru/disease-pathways/

Genes (16):
ADRA1B AGTR1 EDN1 EDNRA GNA11 GNAI1 GNAQ ITPR1 MYLK PDPK1 PLCB1 PLCG1 PPP1R14A PTGFR RHOA ROCK1

Gene set: Penile Detumescense Augmentation Mechanisms
